Compound: 5-azacytidine
Species: Homo sapiens
Database: DSigDB
Evidence: approved drug, PubChem bioassay activity

Targets (29):
- GAPDH (glyceraldehyde-3-phosphate dehydrogenase): IC50_1_GAPDH 24hr 0.557 uM; IC50_1_GAPDH 6hr 2.732 uM
- TDP1 (tyrosyl-DNA phosphodiesterase 1): Potency 2.5119 uM; Potency 3.1623 uM; Potency 6.6838 uM; Potency 7.3078 uM
- NCOA3 (nuclear receptor coactivator 3)
- NR5A1 (nuclear receptor subfamily 5 group A member 1)
- NFE2L2 (NFE2 like bZIP transcription factor 2): Potency 1.3685 uM; Potency 1.5355 uM; Ratio Potency (uM) 1.7903 uM; Potency 1.8834 uM
- IDH1 (isocitrate dehydrogenase (NADP(+)) 1): Potency 1.636 uM
- AR (androgen receptor): Potency 1.0964 uM; AR Potency (uM) 2.34203 uM; Potency 2.7306 uM; Potency 3.378 uM
- THPO (thrombopoietin): Potency 3.1623 uM
- MDM4 (MDM4 regulator of p53)
- TP53 (tumor protein p53): Potency 2.1132 uM; Ratio Potency (uM) 3.25412 uM; Potency 4.8558 uM; Ratio Potency (uM) 5.66142 uM
- NR1H4 (nuclear receptor subfamily 1 group H member 4)
- NR5A2 (nuclear receptor subfamily 5 group A member 2)
- CYP19A1 (cytochrome P450 family 19 subfamily A member 1): Potency 8.6349 uM; Potency 13.3332 uM
- ALDH1A1 (aldehyde dehydrogenase 1 family member A1): Potency 22.3872 uM
- GMNN (geminin DNA replication inhibitor): Potency 3.1623 uM
- HBB (hemoglobin subunit beta): Potency 1.2589 uM
- NR3C1 (nuclear receptor subfamily 3 group C member 1): Potency 1.7376 uM; Potency 3.0107 uM; Potency 5.6234 uM; Potency 7.9433 uM
- NCOA1 (nuclear receptor coactivator 1)
- SMAD3 (SMAD family member 3): Potency 11.2202 uM
- MITF (melanocyte inducing transcription factor)
- PRNP (prion protein (Kanno blood group))
- BRCA1 (BRCA1 DNA repair associated)
- MDM2 (MDM2 proto-oncogene)
- DNMT3A (DNA methyltransferase 3 alpha)
- ATAD5 (ATPase family AAA domain containing 5): Potency 1.2538 uM; Potency 2.8184 uM; Potency 5.6007 uM; Potency 8.1961 uM
- BARD1 (BRCA1 associated RING domain 1)
- RORC (RAR related orphan receptor C): Potency 3.3491 uM
- HTT (huntingtin): Potency 12.5893 uM
- DNMT1 (DNA methyltransferase 1)
